# short-chain 2-methyl fatty acyl-CoA dehydrogenase activity

Organism: Mus musculus
Source: Gene Ontology annotations
Aspect: molecular function
Evidence codes: IEA electronic annotation; ISO sequence orthology; ISS sequence or structural similarity

Catalysis of the reaction: Catalysis of the reaction: a short-chain 2-methyl fatty acyl-CoA + H+ + oxidized [electron-transfer flavoprotein] = a short-chain (2E)-2-methyl-2-enoyl-CoA + reduced [electron-transfer flavoprotein].

Genes annotated directly (2):
- Acadsb (acyl-Coenzyme A dehydrogenase, short/branched chain): enables, IEA; ISS; ISO
- Acad8 (acyl-Coenzyme A dehydrogenase family, member 8): enables, IEA; ISS; ISO

Identifier: GO:0003853
Parent terms: is a short-chain fatty acyl-CoA dehydrogenase activity
